Organism: Homo sapiens
Source: Enrichr library PheWeb 2019
Set type: genes mapped to variants associated with a trait
Resource: http://pheweb.sph.umich.edu/

Genes (10):
- AP3B1 (adaptor related protein complex 3 subunit beta 1)
- C7orf33 (chromosome 7 open reading frame 33)
- DDAH1 (dimethylarginine dimethylaminohydrolase 1)
- NMBR (neuromedin B receptor)
- NXN (nucleoredoxin)
- SH3BGRL2 (SH3 domain binding glutamate rich protein like 2)
- SLFN14 (schlafen family member 14)
- TAMM41 (TAM41 mitochondrial translocator assembly and maintenance homolog)
- WWOX (WW domain containing oxidoreductase)
- ZIC4 (Zic family zinc finger 4)

Gene set: Megaloblastic anemia
